microRNA set: negative regulation of glucocorticoid biosynthetic process
Species: Homo sapiens
Database: miEAA, miRPathDB GO Biological process mature

microRNAs (3):
- hsa-miR-4690-5p
- hsa-miR-125b-5p
- hsa-miR-4799-5p
